Organism: Drosophila melanogaster
Source: FlyBase phenotype annotations (phenotypic class, or the anatomical structure affected)

Genes whose perturbation gives this phenotype (15):
- spen (split ends): spen<poc361> PMID:10556062
- kn (knot): kn<hs.PS> (heat sensitive) PMID:10477305; kn<col-2> PMID:10477305; kn<col-1> PMID:10477305; 4 more
- dhd (deadhead): dhd<P8> (maternal effect) PMID:7516301; dhd<J5> (maternal effect) PMID:7516301
- Dfd (Deformed): Dfd<16> (larval stage) PMID:7867505; Dfd<3> (embryonic stage) PMID:7498774; Dfd<16> PMID:11139504; 2 more
- retn (retained): retn<2> (germline clone) PMID:10477301; retn<1> (germline clone) PMID:10477301
- Ser (Serrate): Ser<RX106> PMID:10101132
- slp1 (sloppy paired 1): slp1<3> PMID:1317319; slp1<Δ41E> PMID:1317319; slp1<A509> PMID:1317319
- mor (moira): mor<4A3> (embryonic stage) PMID:7498774
- apt (apontic): apt<41> PMID:9310327; apt<167> PMID:9310327
- cnc (cap-n-collar): cnc<B.hs> (anterior, heat sensitive) PMID:9778513; cnc<C.hs> PMID:9778513; cnc<C29> PMID:10952900; 12 more
- bcd (bicoid): bcd<A52-56.Tag:HA> PMID:11923203
- robo2 (roundabout 2): robo2<S4-14> PMID:11472832
- dfc (defaced): dfc<5A54> PMID:7498774; dfc<C1> PMID:7498774
- ems (empty spiracles): ems<4> PMID:1376248
- exd (extradenticle): exd<1> PMID:9832527

Phenotype: lateral process of cephalopharyngeal skeleton
Anterior portion of the cephalopharyngeal skeleton which connects posteriorly with the vertical plates. The lateral process is tightly linked to the H piece of the hypostomal sclerite (Jurgens et al., 1993).
Identifier: FBbt:00001851
Synonyms: lateralgrate; lateralgraten; LG
Parent terms: is a cuticular specialization; part of pharyngeal sclerite
